Water-Electrolyte Imbalance
Rattus norvegicus, Rat Genome Database disease ontology annotations

Disturbances in the body's WATER-ELECTROLYTE BALANCE.

Identifier: DOID:9004004
Synonyms: Water-Electrolyte Imbalances
Parent terms: is a disease of metabolism
Child terms with annotated genes: HELIX syndrome (1); hypercalcemia (27); inappropriate ADH syndrome (3); hypokalemia (28); Hyperkalemia (11); Hypernatremia (7); Water Intoxication (2); Hyponatremia (29); Dehydration (18); Hypocalcemia (31)
Evidence codes: IEP expression pattern

Genes annotated directly (1):
- Pcp4 (Purkinje cell protein 4): IEP PMID:11003989

Further genes annotated to more specific terms (124):
- Abcb6 (ATP binding cassette subfamily B member 6)
- Adrb2 (adrenoceptor beta 2)
- Afg3l2 (AFG3 like matrix AAA peptidase subunit 2)
- Agt (angiotensinogen)
- Aire (autoimmune regulator)
- Akap5 (A-kinase anchoring protein 5)
- Akr1b1 (aldo-keto reductase family 1 member B1)
- Alpl (alkaline phosphatase, biomineralization associated)
- Amelx (amelogenin, X-linked)
- Ap1s1 (adaptor related protein complex 1 subunit sigma 1)
- Ap2s1 (adaptor related protein complex 2 subunit sigma 1)
- Atp12a (ATPase H+/K+ transporting non-gastric alpha2 subunit)
- Atp6v0a4 (ATPase H+ transporting V0 subunit a4)
- Avp (arginine vasopressin)
- Avpr2 (arginine vasopressin receptor 2)
- Bglap (bone gamma-carboxyglutamate protein)
- Braf (B-Raf proto-oncogene, serine/threonine kinase)
- Ca5a (carbonic anhydrase 5A)
- Cacna1a (calcium voltage-gated channel subunit alpha1 A)
- Calca (calcitonin-related polypeptide alpha)
- Calcr (calcitonin receptor)
- Casr (calcium-sensing receptor)
- Cdan1 (codanin 1)
- Cftr (CF transmembrane conductance regulator)
- Clcn2 (chloride voltage-gated channel 2)
- Clcn5 (Cl-/H+ antiporter 5)
- Clcnkb (chloride voltage-gated channel Kb)
- Cldn10 (claudin 10)
- Cnnm2 (cyclin and CBS domain divalent metal cation transport mediator 2)
- Col4a4 (collagen type IV alpha 4 chain)
- Cyp11a1 (cytochrome P450, family 11, subfamily a, polypeptide 1)
- Cyp11b2 (cytochrome P450, family 11, subfamily b, polypeptide 2)
- Cyp11b3 (cytochrome P450, family 11, subfamily b, polypeptide 3)
- Cyp17a1 (cytochrome P450, family 17, subfamily a, polypeptide 1)
- Cyp21a1 (cytochrome P450, family 21, subfamily a, polypeptide 1)
- Cyp24a1 (cytochrome P450, family 24, subfamily a, polypeptide 1)
- Cyp27b1 (cytochrome P450, family 27, subfamily b, polypeptide 1)
- Dmd (dystrophin)
- Egfr (epidermal growth factor receptor)
- Ep300 (EP300 lysine acetyltransferase)
- Ercc6 (ERCC excision repair 6, chromatin remodeling factor)
- Fam111a (FAM111 trypsin like peptidase A)
- Foxg1 (forkhead box G1)
- Fra10ac1 (FRA10A associated CGG repeat 1)
- Galt (galactose-1-phosphate uridylyltransferase)
- Gata3 (GATA binding protein 3)
- Gata6 (GATA binding protein 6)
- Gatm (glycine amidinotransferase)
- Gck (glucokinase)
- Gigyf1 (GRB10 interacting GYF protein 1)
- Gna11 (G protein subunit alpha 11)
- Gnas (GNAS complex locus)
- Grhpr (glyoxylate and hydroxypyruvate reductase)
- Grin2b (glutamate ionotropic receptor NMDA type subunit 2B)
- Gys2 (glycogen synthase 2)
- Hap1 (huntingtin-associated protein 1)
- Hmbs (hydroxymethylbilane synthase)
- Hprt1 (hypoxanthine phosphoribosyltransferase 1)
- Ifng (interferon gamma)
- Il6 (interleukin 6)
- Ins2 (insulin 2)
- Insr (insulin receptor)
- Ivd (isovaleryl-CoA dehydrogenase)
- Kat6b (lysine acetyltransferase 6B)
- Kcnj1 (potassium inwardly-rectifying channel, subfamily J, member 1)
- Kcnj16 (potassium inwardly-rectifying channel, subfamily J, member 16)
- Kcnj16<em1Mcwi>
- Kl (Klotho)
- Lrba (LPS responsive beige-like anchor protein)
- Magel2 (MAGE family member L2)
- Nf1 (neurofibromin 1)
- Nnt (nicotinamide nucleotide transhydrogenase)
- Nos1 (nitric oxide synthase 1)
- Nppb (natriuretic peptide B)
- Npy1r (neuropeptide Y receptor Y1)
- Nr3c1 (nuclear receptor subfamily 3, group C, member 1)
- Nus1 (NUS1 dehydrodolichyl diphosphate synthase subunit)
- Ocrl (OCRL, inositol polyphosphate-5-phosphatase)
- Oxt (oxytocin/neurophysin I prepropeptide)
- P2ry2 (purinergic receptor P2Y2)
- Pcsk1 (proprotein convertase subtilisin/kexin type 1)
- Pcsk1n (proprotein convertase subtilisin/kexin type 1 inhibitor)
- Pdia3 (protein disulfide isomerase family A, member 3)
- Piezo1 (piezo-type mechanosensitive ion channel component 1)
- Pigk (phosphatidylinositol glycan anchor biosynthesis, class K)
- Pik3r1 (phosphoinositide-3-kinase regulatory subunit 1)
- Pkd1 (polycystin 1, transient receptor potential channel interacting)
- Poc1a (POC1 centriolar protein A)
- Pomc (proopiomelanocortin)
- Prps1 (phosphoribosyl pyrophosphate synthetase 1)
- Pth (parathyroid hormone)
- Pth1r (parathyroid hormone 1 receptor)
- Pthlh (parathyroid hormone-like hormone)
- Ptpn11 (protein tyrosine phosphatase, non-receptor type 11)
- Ren (renin)
- Rhcg (Rh family, C glycoprotein)
- Rit1 (Ras-like without CAAX 1)
- Ryr1 (ryanodine receptor 1)
- Scn4a (sodium voltage-gated channel alpha subunit 4)
- Slc12a1 (solute carrier family 12 member 1)
- Slc12a3 (solute carrier family 12 member 3)
- Slc26a3 (solute carrier family 26 member 3)
- Slc34a1 (solute carrier family 34 member 1)
- Slc34a3 (solute carrier family 34 member 3)
- Slc4a1 (solute carrier family 4 member 1 (Diego blood group))
- Slc5a1 (solute carrier family 5 member 1)
- Sst (somatostatin)
- Tapt1 (transmembrane anterior posterior transformation 1)
- Tbce (tubulin folding cofactor E)
- Tbx1 (T-box transcription factor 1)
- Tmco1 (transmembrane and coiled-coil domains 1)
- Tmem70 (transmembrane protein 70)
- Tnf (tumor necrosis factor)
- Tnfrsf11b (TNF receptor superfamily member 11B)
- Tnfsf11 (TNF superfamily member 11)
- Trpm6 (transient receptor potential cation channel, subfamily M, member 6)
- Trpm7 (transient receptor potential cation channel, subfamily M, member 7)
- Trpv4 (transient receptor potential cation channel, subfamily V, member 4)
- Tsc1 (TSC complex subunit 1)
- Uts2 (urotensin 2)
- Wdr19 (WD repeat domain 19)
- Xylt2 (xylosyltransferase 2)
- Ywhaz (tyrosine 3-monooxygenase/tryptophan 5-monooxygenase activation protein, zeta)
- Zic2 (Zic family zinc finger 2)
